Organism: Homo sapiens
Source: ChEA3 tissue library, innate immunity
Content: genes co-expressed with the factor in samples of this tissue

Co-expressed genes (300):
SLC25A28, TRIP10, NECTIN2, ACOX3, SOCS1, PML, SHFL, TICAM1, HLX, GPR132, BCL3, RHCG, PTGIR, RELA, CTNNBL1, OGFR, ICAM1, EHD1, TRADD, STX5, N4BP2L1, STAT5A, TNFSF9, IL15, RIPK1,
SMIM3, APOL2, TNFAIP8, ZBTB42, ADA, PHF11, NOD1, RNF19B, NFKB2, SLAMF1, IL15RA, CCDC9, FPGS, SCN1B, ITPKC, IL10, STAT4, DYRK3, HES4, SLCO3A1, BATF2, RND1, IL27, CFAP99, ADPRS,
IL1RN, SOCS3, CD40, NEURL3, SSTR2, DUSP2, TNIP1, NANS, SPHK1, ELL, TRAF1, DHX58, ISG20, SPSB1, ANKLE2, FFAR3, TMEM217, PTGES3P1, APOL1, DNAAF1, CDC42EP2, BAG1, PARP12, VPS9D1, GGN,
TMEM63B, CCL4, CHMP4B, RTP4, BCL2A1, GMEB2, TJP2, SBNO2, NIPAL4, MAMLD1, NAPA, PPP3CC, IL7, TRAF3IP2, MRPS24, WI2-1896O14.1, SLAMF7, CEBPD, PTX3, GTF2B, GBP2, ZNF277, GADD45B, PANX1, LITAF,
PTPN1, DYNLT1, SQOR, CCL3, PGM5, ADORA2A, RP11-465B22.3, LACTB, TNIP3, PRR5, C2orf76, HPN, IFI44, PIM3, IL4R, OASL, MOB2, LRRC32, TRIM25, NINJ1, TNIP2, CDCA4, C11orf96, TDRD7, KLF9,
SOD2, ADIRF, ABTB2, ETV7, STRIP2, CYRIA, KMO, MAD2L1BP, RELB, YJU2, ZGPAT, PRPF3, LIMS2, CLCF1, DNAJB6, BATF, CTD-3088G3.8, RDH14, EPOP, MB21D2, TSPAN33, CGAS, KRTCAP3, CDKN1A, CYP7B1,
IFI35, ANGPTL4, RP11-234B24.6, OSR2, CCDC71L, NFKBIA, RP11-574K11.31, ZNRF1, TRIM26, GNRH2, PLGRKT, FAM186B, RNF31, UBE2S, RIGI, BLVRA, RBM17, CHST7, WBP4, ACOD1, RBM22, ELK1, ZC3H12A, CCL4L2, RBCK1,
HAPLN3, CD274, TP53INP2, BANP, MAD2L2, TRMT44, ACTN2, NFKBIE, TSLP, ELL2, MMP19, ACOT9, CDK9, DTX2, ETV3L, NFKBIB, NOCT, ISG15, PNRC1, SLC41A2, CNP, SDC4, SAP30BP, CCL5, RASL11A,
HELZ2, OSER1, RIPOR3, HERC6, BLACE, GPAT4, REC8, ATF7IP2, PFKFB3, THAP3, PDGFRL, TMPRSS13, SELENOO, LCP2, RP11-726G1.1, TENT2, RNF149, SAV1, RILP, SMS, LRRFIP2, ATP10A, GCH1, DRAM1, CCL3L3,
ADRB2, SMCO4, SERPINB1, TNFAIP3, MOV10, ELOVL7, INSIG1, MEFV, SNN, CAPSL, PRXL2C, GRAMD1A, GADD45G, GCKR, HAS1, C8orf76, PARP10, SPATA2, UBE2Z, NKX3-1, SMAD7, SPATA31E1, HES1, CREB3, THAP2,
ZNRF2, MARCHF9, CCRL2, PERM1, ZBTB17, JUNB, MICALL1, SETP9, MOB3C, MAP3K8, C18ORF21, FBXL8, PTPN2, MASTL, GFPT2, MX2, KISS1R, PRDM8, PDSS1, GPRC5A, RAD9A, RP11-12A2.1, HLA-F, RABGEF1, ARL5B,
ARL8B, HIGD2B, C11orf91, AANAT, C1orf21, ADAD2, WTAP, SLC2A6, G0S2, MSC, PLAUR, SMG9, RBBP8, RP11-210H10__A.1, DDX60L, TNFAIP2, ZNF200, HCAR2, SPINDOC, PIM1, GPR42, MGAM, TICAM2, MAP2K3, RP11-274B21.3

Transcription factor: ARID5A (AT-rich interaction domain 5A)
